photoreceptor distal connecting cilium
Sus scrofa, Gene Ontology annotations

The distal region of the photoreceptor connecting cilium is structurally unique to the photoreceptor and is maintained by retina-specific protein, SPATA7, and its interacting partners RPGR and RPGRIP1. It is essential for photoreceptor sensory cilium stability.

Identifier: GO:0120206
Parent terms: is a cellular anatomical structure; part of photoreceptor connecting cilium
Aspect: cellular component
Evidence codes: IBA biological aspect of ancestor; IEA electronic annotation

Genes annotated directly (2):
- LOC102166225 (nephrocystin-4): located in, IEA
- SPATA7 (spermatogenesis associated 7): is active in, IBA
